Gene set: CD141-positive Myeloid Dendritic cell - Lymph Node
Species: Homo sapiens
Database: Enrichr library HuBMAP ASCTplusB augmented 2022
Set type: marker genes of a cell type
Resource: https://hubmapconsortium.github.io/ccf-asct-reporter/

Genes (108):
HLA-DRA, PLA2G4A, CSF1R, GGTA1P, SLCO2B1, GPNMB, CLEC9A, SIGLEC7, LYZ, CD80, CD14, LILRA1, ANPEP, CCL19, PDGFC, CADM1, ITGAM, SLC7A7, TLR7, OLFML2B, CLEC10A, IL33, CFH, MMP9, BATF3,
PECAM1, FPR3, LPAR1, C4A, FXYD6, DNASE1L3, AQP9, CXCL9, MS4A4A, HHIPL1, CCL2, CD40, C2, SLAMF8, CD68, CD163, SIGLEC1, NBL1, CYBB, CD209, TLR8, IL18, CCL18, TMEM176B, COL5A3,
IDO1, CYP27A1, CXCL11, BTK, C1QB, CD300LF, XCR1, C1QA, CXCL10, IL1B, ADAMDEC1, CTSS, CD86, IGKV1D-39, PTGDS, HAVCR2, APOC1, THBD, LILRB4, P2RY13, FCGR3B, DAB2, FGL2, IGSF6, FDCSP,
CD93, CCR1, CCL8, VCAM1, CHI3L1, CCR5, DAPK1, CD74, MRC1, TIFAB, SERPING1, TMEM176A, CPVL, PRRX1, CCL21, CD36, LGALS2, CD33, LYVE1, TNFAIP2, FPR1, ALDH1A1, CD22, ITGAX, IRAK3,
CMKLR1, GFRA1, C3, CCL17, CD300LB, TNFRSF11B, CXCL2, C1QC
